Organism: Caenorhabditis elegans
Source: Gene Ontology annotations
Aspect: biological process
Evidence codes: ISS sequence or structural similarity

Genes annotated directly (1):
- ipla-1 (Intracellular phospholipase A1): involved in, ISS PMID:18497747

GO term: phosphatidylinositol catabolic process
The chemical reactions and pathways resulting in the breakdown of phosphatidylinositol, any glycophospholipid with its sn-glycerol 3-phosphate residue is esterified to the 1-hydroxyl group of 1D-myo-inositol.
Identifier: GO:0031161
Synonyms: phosphatidylinositol breakdown; phosphatidylinositol catabolism; phosphatidylinositol degradation; PtdIns catabolic process; PtdIns catabolism
Parent terms: is a glycerophospholipid catabolic process; is a phosphatidylinositol metabolic process
